# ANXA3

Organism: Homo sapiens
Source: Harmonizome dataset Pathway Commons Protein-Protein Interactions
Set type: interacting protein
Association: protein-protein associations from low-throughput or high-throughput protein-protein interaction data
Measurement: association by data aggregation

annexin A3. This gene encodes a member of the annexin family. Members of this calcium-dependent phospholipid-binding protein family play a role in the regulation of cellular growth and in signal transduction pathways. This protein functions in the inhibition of phopholipase A2 and cleavage of inositol 1,2-cyclic phosphate to form inositol 1-phosphate. This protein may also play a role in anti-coagulation. [provided by RefSeq, Jul 2008] (NCBI Entrez Gene Database, 306)

Genes (603):
ABR, ACADVL, ACAP2, ACOT11, ACTN1, ACTN4, ADAM10, ADRM1, AGK, AHCY, AHNAK, AHSG, AIDA, AKT1S1, ALDOA, ANKRD11, ANXA1, ANXA11, ANXA2, ANXA4, ANXA5, ANXA6, ANXA7, ANXA9, AP1G1,
AP1M2, AP2A1, AP2B1, AP3D1, APMAP, ARAP1, ARCN1, ARF1, ARF4, ARHGAP35, ARHGAP8, ARHGEF10L, ARL1, ARL2, ARL6IP1, ARL8A, ASAH1, ASPSCR1, ATF2, ATG5, ATG7, ATM, ATP1A1, ATP2A2, ATP2A3,
ATP5F1B, ATP5PO, ATP6V0C, ATP6V0D1, ATP6V1A, ATP6V1B2, ATP6V1C1, ATP6V1C2, ATP6V1D, ATP6V1E1, ATP6V1G1, ATP6V1H, BASP1, BAZ1A, BAZ1B, BCAP29, BCAP31, BCCIP, BET1, BIN1, BLOC1S5, BLOC1S6, BSG, CAB39, CACYBP,
CADPS2, CALM1, CALR, CALU, CANX, CAP1, CASK, CCDC50, CCND1, CCT2, CCT3, CCT4, CCT5, CD44, CDC42, CDC42BPB, CDC5L, CDIPT, CDK1, CDK4, CDK5, CENPV, CFL1, CHD3, CHD4,
CHMP1A, CHMP1B, CHMP2A, CHMP5, CHP1, CISD2, CKAP5, CLIC1, CLTA, CLTC, CNN2, CNPY3, COG3, COG4, COLGALT1, COMMD3, COPB1, COPB2, COPE, COPG1, COPZ1, CPNE1, CPNE3, CS, CSNK1A1,
CSNK2A2, CTNNB1, CTNND1, CTTN, CYC1, CYCS, DCTN2, DCTN3, DDOST, DDX39B, DES, DGKK, DGKQ, DIAPH1, DIDO1, DLD, DNM2, DNMBP, DOCK1, DOCK5, DOCK6, DST, DUSP3, DYNC1H1, DYNC1I2,
DYNC1LI2, ECSIT, EEF1D, EEF2, EHD1, EHD4, EIF2B1, EIF2B2, EIF2B3, EIF2B4, EIF2B5, EIF2D, EIF5A, ELMO3, EMG1, ENO1, EPB41L2, EPHA2, EPS8, EPS8L2, EPS8L3, ERGIC1, ERGIC3, ERLIN1, ERLIN2,
ERO1A, ERP29, EXOC1, EXOC2, EXOC3, EXOC4, EXOC5, EXOC6, EXOC7, EXOC8, FGD4, FH, FLNB, FLOT1, FNBP1L, FRMPD3, FSCN1, FUBP1, GAA, GANAB, GAPDH, GBF1, GDI2, GIGYF2, GLS,
GLUD2, GLYR1, GNA11, GNAI1, GNAI2, GNAI3, GNAS, GNB1, GNB2, GOLIM4, GOLPH3, GOPC, GOSR1, GOSR2, GPRC5A, GRB2, GRIPAP1, GRPEL1, GSK3B, GSTP1, HADHA, HADHB, HBA2, HCFC1, HGS,
HK1, HLA-C, HNRNPH1, HOOK1, HSP90AA1, HSP90AB1, HSP90B1, HSPA1B, HSPB1, HSPD1, HSPE1, HSPH1, HTT, IGSF21, ILKAP, IMMT, IPCEF1, IQGAP1, IQGAP2, IQGAP3, ISG15, IST1, ITGA2, ITGB1, ITGB4,
JAK1, KIF1A, KIF20B, KIF2A, KIF4A, KIF5B, KIFC1, KLC1, KLC2, KLC4, KRT18, KRT7, KRT8, LAMP1, LDHA, LDHB, LGMN, LGR5, LIN7C, LMO7, LRCH4, LRP10, MAD2L1, MAP2K3, MAP2K4,
MAPK1, MAPK14, MAPK3, MAPK7, MAPK8, MAPK8IP3, MAPKAPK3, MAPRE1, MARCKS, MARK2, MCM2, MDH2, MOSPD2, MTOR, MVP, MYDGF, MYH9, MYL6, MYO7B, MYOF, NACA, NAPG, NCAPG, NIBAN2, NME2P1,
NRAS, NRBP1, NSF, NSMCE3, NUDC, NUP50, OAT, OSBP, OSBPL10, P4HB, PCBP1, PCNA, PDCD4, PDCD6, PDCD6IP, PDIA3, PDIA4, PDS5A, PDS5B, PFN1, PGAM1, PGAM5, PGK1, PHB1, PHB2,
PIK3C2B, PIK3R1, PIN1, PITPNA, PITPNB, PKM, PKN2, PLA2G4A, PLA2G4B, PLEC, PLEK2, PLEKHA2, PLEKHA5, PLEKHA7, PLEKHF2, PLEKHG3, PLEKHH1, PLIN3, PLS1, PPIA, PPIB, PPIF, PPM1A, PPP1CA, PPP1CB,
PPP1R7, PPP1R9B, PPP2CA, PPP4R3A, PPP5C, PRAF2, PRDX3, PRDX5, PRKAB1, PRKAG1, PRKAR2A, PRKCD, PRKDC, PSEN1, PSMD2, PTK2, PTP4A1, PTPN1, RAB10, RAB11A, RAB11B, RAB13, RAB14, RAB17, RAB18,
RAB19, RAB1A, RAB21, RAB23, RAB2A, RAB2B, RAB33B, RAB35, RAB3GAP1, RAB43, RAB5A, RAB5B, RAB5C, RAB6A, RAB7A, RAB8A, RAB9A, RABAC1, RABEP1, RABL3, RABL6, RAC1, RACGAP1, RACK1, RALA,
RALB, RAN, RANBP1, RANBP17, RANGAP1, RAP1A, RAP1GDS1, RAP2B, RAPGEF4, RASL11A, RBX1, REG3A, RHEB, RHOA, RHOC, RHOT1, RHOT2, RIF1, RIMS1, RINT1, RMND1, RPN1, RPS6KA5, RRAS2, RSF1,
RSU1, RTN3, RTN4, S100A10, S100A11, S100A2, SACM1L, SAR1A, SCAMP1, SCAMP2, SCAMP3, SCARB2, SCFD1, SCFD2, SCP2, SDF4, SEC22B, SEC23A, SEC31A, SEC61A1, SEC61B, SEL1L, SEPTIN10, SEPTIN11, SEPTIN14,
SEPTIN2, SEPTIN7, SEPTIN8, SEPTIN9, SERPINH1, SFN, SFT2D3, SFXN1, SGK3, SHB, SHMT2, SIGMAR1, SKP1, SLC25A12, SLC25A13, SLC25A33, SLC2A1, SLC30A9, SLC3A2, SMAD2, SMAD4, SMC1A, SMC2, SMC3, SMC4,
SNAP23, SNF8, SNPH, SNX1, SNX12, SNX13, SNX14, SNX2, SNX3, SNX4, SNX5, SPECC1L, SPTBN1, SQOR, STAG1, STAM, STAMBPL1, STARD10, STARD5, STAT1, STAT3, STEAP3, STIP1, STOML2, STX12,
STX16, STX17, STX18, STX3, STX4, STX5, STXBP2, STXBP3, SWAP70, SYK, SYNE2, SYNJ2BP, TACSTD2, TAGLN2, TAP1, TAP2, TBC1D4, TCP1, TEC, TFRC, TIMM9, TJP1, TJP2, TLN1, TLN2,
TM9SF1, TMED10, TMX1, TNFAIP8, TOM1, TP53, TP53BP2, TPI1, TPM1, TPM3, TPM4, TPX2, TRAPPC3, TRAPPC4, TRIM24, TRIM28, TRRAP, TUBB, TXLNA, TXLNG, TXNDC5, UBC, UBR1, UCHL3, UHRF1,
ULK3, UNC119, UNC93B1, UQCRC1, UQCRC2, URGCP, USE1, USH1C, USP8, USP9X, VAC14, VAMP3, VAMP7, VAMP8, VAPA, VAPB, VASP, VAV2, VDAC1, VDAC2, VDAC3, VIM, VIPAS39, VPS16, VPS18,
VPS25, VPS26A, VPS28, VPS29, VPS33A, VPS33B, VPS35, VPS36, VPS37B, VPS4A, VPS4B, VPS51, VTA1, VTI1A, WASF2, WASHC2A, WASL, XPO4, XPO7, XPOT, YWHAB, YWHAG, YWHAZ, ZFPL1, ZFYVE1,
ZW10, ZWILCH, ZWINT

Link: http://www.ncbi.nlm.nih.gov/gene/306
